NADPH binding
Homo sapiens, Harmonizome dataset GO Molecular Function Annotations 2025

Interacting selectively and non-covalently with the reduced form, NADPH, of nicotinamide-adenine dinucleotide phosphate, a coenzyme involved in many redox and biosynthetic reactions. (Gene Ontology, GO_0070402)

Link: http://amigo.geneontology.org/amigo/term/GO:0070402
Set type: molecular function
Association: gene-molecular function associations from curated gene annotations
Measurement: association by literature curation

Genes (16):
GRHPR, NDOR1, CBR4, TP53I3, DUS2, DECR1, MTRR, KCNAB1, HMGCR, QDPR, DHFR, LBR, CBR3, CYBB, KDSR, CRYZ
